Disease: hereditary spherocytosis type 4
Species: Homo sapiens
Database: GenCC gene-disease validity submissions
Identifier: MONDO:0012981

Genes (2):
- SLC4A1 (solute carrier family 4 member 1 (Diego blood group)): strong (autosomal dominant, Labcorp Genetics (formerly Invitae)) PMID:8943874 PMID:18940465
- SLC4A2 (solute carrier family 4 member 2): strong (autosomal dominant, PanelApp Australia) PMID:7949112 PMID:8640229
